RNA methylation
Gallus gallus, Gene Ontology annotations

Posttranscriptional addition of a methyl group to either a nucleotide or 2'-O ribose in a polyribonucleotide. Usually uses S-adenosylmethionine as a cofactor.

Identifier: GO:0001510
Parent terms: is a RNA modification; is a macromolecule methylation
Child terms with annotated genes: tRNA methylation (27); rRNA methylation (16); 7-methylguanosine cap hypermethylation (1); RNA (guanine-N7)-methylation (4); snRNA methylation (1)
Aspect: biological process
Evidence codes: ISS sequence or structural similarity

Genes annotated directly (3):
- HENMT1 (HEN methyltransferase 1): involved in, ISS
- FTSJ3 (FtsJ homolog 3): involved in, ISS
- METTL14 (methyltransferase like 14): involved in, ISS

Further genes annotated to more specific terms (46):
ALKBH8, BCDIN3D, DALRD3, DIMT1, EMG1, FDXACB1, FTSJ1, GTPBP3, LARP7, LOC416924, METTL15, METTL2B, METTL6, MRM1, MRM2, MRM3, NOP2, NSUN2, NSUN3, NSUN4, NSUN5, RAMAC, RNMT, SARS1, SPOUT1,
TARBP1, TFB1M, TFB2M, TGS1, THADA, THUMPD2, THUMPD3, TRMT10A, TRMT10B, TRMT10C, TRMT13, TRMT1L, TRMT44, TRMT5, TRMT6, TRMT61A, TRMT61B, TYW3, WBSCR22, WDR4, ZCCHC4
